microRNA set: RBM47
Species: Homo sapiens
Database: miEAA, NPInter mature

microRNAs (21):
hsa-miR-1225-3p hsa-miR-1226-3p hsa-miR-124-3p hsa-miR-1248 hsa-miR-1264 hsa-miR-147a hsa-miR-155-3p hsa-miR-185-3p hsa-miR-199a-3p hsa-miR-199b-3p hsa-miR-205-3p hsa-miR-221-3p hsa-miR-30a-3p hsa-miR-30e-3p hsa-miR-323b-3p hsa-miR-409-3p hsa-miR-4306 hsa-miR-506-3p hsa-miR-516a-3p hsa-miR-516b-3p hsa-miR-644a
